# Splenomegaly

Organism: Homo sapiens
Source: Enrichr library Rare Diseases GeneRIF Gene Lists
Set type: genes associated with a disease
Resource: https://www.ncbi.nlm.nih.gov/gene/about-generif

Genes (212):
ABCA1, ABCB1, ABL1, ACE, ADA2, AFP, AGL, AGPAT2, AK1, ALDH1A1, ANAPC2, ANAPC7, AP3B1, APOE, ASXL1, AURKA, BAALC, BACH2, BAD, BAG3, BCL2, BCL2L12, BCR, BMPR2, BRAF,
BSCL2, C9orf72, CALR, CARD11, CASP1, CASP10, CASP8, CBL, CCND1, CCND3, CD14, CD160, CD163, CD177, CD40LG, CD5, CDK6, CEACAM6, CEACAM8, CFLAR, CFTR, CLU, CREB1, CTLA4, CXCL8,
DLX4, DPP4, ELN, EPHA4, ERG, F2, F5, FAF1, FAS, FASLG, FCER2, FCGR2A, FCGRT, FERMT3, FGF2, FIP1L1, FLT3, FMOD, FOXP3, G6PD, GALT, GATA1, GBA1, GNPTAB, GPC3,
GPI, HAMP, HBA1, HBA2, HBB, HDAC11, HDAC9, HES1, HFE, HLA-DQB1, HLA-DRB1, HMGA2, HMOX1, HOXA9, ICAM1, IDH1, IDS, IER3, IFN1@, IFNG, IGF1, IGH, IKZF1, IL10, IL15,
IL17A, IL17F, IL1B, IL25, IL2RA, IL4, IL6, ITGAX, JAK1, JAK2, KCNN4, KDR, KIT, KNG1, KRAS, KRT18, LCN2, LCOR, LIPA, LRBA, LTF, MAPK14, MAPKAP1, MBL2, MEFV,
MIF, MIR615, MIR9-1, MME, MMP9, MPL, MPLKIP, MS4A1, MTHFR, MYC, MYCBP2, MYD88, NAMPT, NFKB1, NOD2, NPC1, NPC2, NR4A3, NUP214, NUP98, PDGFRA, PEPD, PIK3CD, PIN1, PKHD1,
PLA2G3, PLAU, PLAUR, PML, PRF1, PRG2, PRKAA1, PRKAB1, PRKCD, PSMB8, PTH, PTPN11, PTPN22, PTPN6, RARA, RHOA, RIT1, RMRP, RORA, RUNX1, SEC23B, SELL, SELP, SET, SETD2,
SGSH, SH2D1A, SLC29A3, SMCR8, SMPD1, SOX4, SPP1, SPTA1, SRSF2, STAT4, STAT5B, STXBP2, SUMF1, TALDO1, TCF3, TCL1A, TEK, TET2, TFAP2A, THPO, TNF, TNFAIP3, TNFRSF13B, TNFRSF13C, TNFRSF8,
TNFSF13B, TOP1, TPSAB1, TRAF3IP2, TTR, UGT8, UNC13D, VEGFA, WDR41, XIAP, ZAP70, ZEB2
